Transcription factor: MGA2 (Mga2p)
Species: Saccharomyces cerevisiae
Database: TFLink, small-scale evidence

Targets (7):
- ATF1 (alcohol O-acetyltransferase): array technology/partial DNA sequence identification by hybridization,chromatin immunoprecipitation array,reverse transcription pcr [Yeastract]; PMID 24170807, 20385592, 16543154, 27475923
- ERG1 (squalene monooxygenase): chromatin immunoprecipitation array,tag visualisation by enzyme assay [Yeastract]; PMID 24170807, 21075079, 16543154
- FAA4 (long-chain fatty acid-CoA ligase FAA4): array technology/partial DNA sequence identification by hybridization,chromatin immunoprecipitation array,northern blot [Yeastract]; PMID 24170807, 20385592, 16777852, 16543154
- IRE1 (bifunctional endoribonuclease/protein kinase IRE1): tag visualisation by enzyme assay [Yeastract]; PMID 21775630, 24170807
- IZH2 (PAQR-type receptor): array technology/partial DNA sequence identification by hybridization,tag visualisation by enzyme assay [Yeastract]; PMID 24170807, 20385592, 15060275
- MGA2 (Mga2p): array technology/partial DNA sequence identification by hybridization,quantitative reverse transcription pcr [Yeastract]; PMID 29627385, 20385592, 24170807
- OLE1 (stearoyl-CoA 9-desaturase): array technology/partial DNA sequence identification by hybridization,chromatin immunoprecipitation array,northern blot,quantitative reverse transcription pcr,reverse transcription pcr,tag visualisation by enzyme assay [Yeastract]; PMID 27793829, 9927444, 16543154, 20385592, 16777852, 16920014 and 4 more
